Organism: Homo sapiens
Source: Gene Ontology annotations
Aspect: cellular component
Evidence codes: IBA biological aspect of ancestor; IDA direct assay; IEA electronic annotation; ISS sequence or structural similarity

Genes annotated directly (4):
- CD79A (CD79a molecule): part of, IDA PMID:35981043; ISS; IBA; IEA
- CD79B (CD79b molecule): part of, IDA PMID:35981043; IBA; IEA
- SYK (spleen associated tyrosine kinase): part of, IEA
- LIME1 (Lck interacting transmembrane adaptor 1): part of, IBA; IEA

Further genes annotated to more specific terms (2):
IGHE, IGHM

GO term: B cell receptor complex
An immunoglobulin complex that is present in the plasma membrane of B cells and that in its canonical form is composed of two identical immunoglobulin heavy chains and two identical immunoglobulin light chains and a signaling subunit, a heterodimer of the Ig-alpha and Ig-beta proteins.
Identifier: GO:0019815
Synonyms: B lymphocyte receptor complex; B-cell receptor complex; B-lymphocyte receptor complex; BCR complex; immunoglobulin complex, membrane bound
Parent terms: is a immunoglobulin complex; is a plasma membrane signaling receptor complex
Child terms with annotated genes: IgE B cell receptor complex (1); IgM B cell receptor complex (3)
